Organism: Danio rerio
Source: Gene Ontology annotations
Aspect: biological process
Evidence codes: IBA biological aspect of ancestor; IEA electronic annotation; IGI genetic interaction; IMP mutant phenotype

Genes annotated directly (11):
- alpk2 (alpha kinase 2): acts upstream of or within, IMP PMID:29888752
- alpk3b (alpha kinase 3b): involved in, IBA
- mef2ca (myocyte enhancer factor 2ca): acts upstream of or within, IGI with ZFIN:ZDB-GENO-121116-9 PMID:22750409
- mef2cb (myocyte enhancer factor 2cb): acts upstream of or within, IGI with ZFIN:ZDB-GENO-121116-9 PMID:22750409
- nexn (nexilin (F actin binding protein)): acts upstream of or within, IMP PMID:19881492
- nr2f2 (nuclear receptor subfamily 2, group F, member 2): acts upstream of or within, IMP PMID:30721228
- ogg1 (8-oxoguanine DNA glycosylase): acts upstream of or within, IMP PMID:23892003
- rbfox1l (RNA binding fox-1 homolog 1, like): acts upstream of or within, IGI with ZFIN:ZDB-MRPHLNO-111205-1, ZFIN:ZDB-MRPHLNO-111205-3 PMID:21925157
- rbfox2 (RNA binding fox-1 homolog 2): acts upstream of or within, IGI with ZFIN:ZDB-MRPHLNO-111205-1, ZFIN:ZDB-MRPHLNO-111205-3 PMID:21925157
- tln1 (talin 1): acts upstream of or within, IGI with ZFIN:ZDB-MRPHLNO-080319-2, ZFIN:ZDB-MRPHLNO-160217-1 PMID:26310270; IMP PMID:26310270
- vcp (valosin containing protein): acts upstream of or within, IMP PMID:35743185

Genes annotated directly: involved in, IEA (5):
- hmcn1 (hemicentin 1)
- mylk5 (myosin, light chain kinase 5)
- mylka (myosin, light chain kinase a)
- myom3 (myomesin 3)
- obscna (obscurin, cytoskeletal calmodulin and titin-interacting RhoGEF a)

Further genes annotated to more specific terms (16):
cyp26a1 ttn.1 icam3 gjd6 mylk3 nrap septin15 cmlc1 hs3st1l1 adprhl1 tcap myh7 fhod3b fhod3a opa1 isl1a

GO term: cardiac muscle cell development
The process whose specific outcome is the progression of a cardiac muscle cell over time, from its formation to the mature state.
Identifier: GO:0055013
Synonyms: cardiac muscle fiber development; cardiac muscle fibre development; cardiomyocyte cell development; heart muscle cell development
Parent terms: is a striated muscle cell development; is a cardiac cell development; part of cardiac muscle cell differentiation
Child terms with annotated genes: cardiac myofibril assembly (12); atrial cardiac muscle cell development (1); ventricular cardiac muscle cell development (5); cardiac pacemaker cell development (1)
